# SGK3 (serum/glucocorticoid regulated kinase family member 3)

Organism: Homo sapiens
Source: KEA3, BioGRID 2021 library
Content: binding partners from BioGRID

Interacting proteins (9):
- APP (amyloid beta precursor protein)
- CD79B (CD79b molecule)
- ESR1 (estrogen receptor 1)
- GSK3B (glycogen synthase kinase 3 beta)
- HSP90AA1 (heat shock protein 90 alpha family class A member 1)
- ICAM1 (intercellular adhesion molecule 1)
- ITCH (itchy E3 ubiquitin protein ligase)
- NEDD4L (NEDD4 like E3 ubiquitin protein ligase)
- SMCO1 (single-pass membrane protein with coiled-coil domains 1)
